Organism: Caenorhabditis elegans
Source: WormEnrichr library KEGG 2019
Set type: genes taking part in a curated pathway

Genes (29):
let-60, sta-1, jnk-1, akt-1, pmk-1, kgb-1, pmk-2, plc-1, pkc-2, akt-2, egrh-1, rac-2, aap-1, ced-10, egl-8, let-2, mpk-1, crp-1, pkc-1, pmk-3, daf-3, cdc-42, mig-2, sma-4, age-1,
plc-3, tpa-1, kgb-2, plc-4

Set: AGE-RAGE signaling pathway in diabetic complications
